Arachnoid cyst
Homo sapiens, Human Phenotype Ontology gene annotations

An extra-parenchymal and intra-arachnoidal collection of fluid with a composition similar to that of cerebrospinal fluid.

Identifier: HP:0100702
Synonyms: Fluid-filled sac located in membrane surrounding brain or spinal cord
Parent terms: is a Abnormal arachnoid mater morphology
Child terms with annotated genes: Spinal arachnoid cyst (1); Cerebellopontine angle arachnoid cyst (1); Intraventricular arachnoid cyst (1)

Genes with this phenotype in their diseases (65):
- ADAT3 (adenosine deaminase tRNA specific 3): Intellectual disability-strabismus syndrome (ORPHA:363528, very rare); intellectual disability-strabismus syndrome (OMIM:615286, 3/15)
- AHDC1 (AT-hook DNA binding motif containing 1): AHDC1-related intellectual disability - obstructive sleep apnea - mild dysmorphism syndrome (OMIM:615829, 2/9)
- ALG5 (ALG5 dolichyl-phosphate beta-glucosyltransferase): Autosomal dominant polycystic kidney disease (ORPHA:730, occasional)
- ALG9 (ALG9 alpha-1,2-mannosyltransferase): Autosomal dominant polycystic kidney disease (ORPHA:730, occasional)
- ARID2 (AT-rich interaction domain 2): Coffin-Siris syndrome 6 (OMIM:617808, 1/1)
- ATP6AP1 (ATPase H+ transporting accessory protein 1): immunodeficiency 47 (OMIM:300972, 1/1)
- AXIN1 (axin 1): craniometadiaphyseal osteosclerosis with hip dysplasia (OMIM:620558, 1/6)
- BICC1 (BicC family RNA binding protein 1): Autosomal dominant polycystic kidney disease (ORPHA:730, occasional)
- CCDC22 (CCC complex scaffolding subunit CCDC22): Ritscher-Schinzel syndrome 2 (OMIM:300963, 1/5)
- CPLANE1 (ciliogenesis and planar polarity effector complex subunit 1): orofaciodigital syndrome type 6 (OMIM:277170, 2/12)
- CTCF (CCCTC-binding factor): CTCF-related neurodevelopmental disorder (OMIM:615502, 4/25)
- DENND5A (DENN domain containing 5A): developmental and epileptic encephalopathy, 49 (OMIM:617281, 1/3)
- DHCR7 (7-dehydrocholesterol reductase): Smith-Lemli-Opitz syndrome (OMIM:270400, 17/55)
- DNAJB11 (DnaJ heat shock protein family (Hsp40) member B11): Autosomal dominant polycystic kidney disease (ORPHA:730, occasional)
- DNAJC19 (DnaJ heat shock protein family (Hsp40) member C19): Dilated cardiomyopathy with ataxia (ORPHA:66634, very rare)
- EBP (EBP cholestenol delta-isomerase): X-linked dominant chondrodysplasia punctata (ORPHA:35173, very rare)
- EIF4A2 (eukaryotic translation initiation factor 4A2): neurodevelopmental disorder with hypotonia and speech delay, with or without seizures (OMIM:620455, 1/1)
- ELFN1 (extracellular leucine rich repeat and fibronectin type III domain containing 1): Dursun-Ozgul neurodevelopmental syndrome (OMIM:621344, 1/4)
- FEM1B (fem-1 homolog B): neurodevelopmental disorder with behavioral, ear, and skeletal abnormalities (OMIM:621263, 1/4)
- FGFR1 (fibroblast growth factor receptor 1): encephalocraniocutaneous lipomatosis (OMIM:613001)
- FGFR2 (fibroblast growth factor receptor 2): Apert syndrome (ORPHA:87, occasional); Apert syndrome (OMIM:101200)
- GANAB (glucosidase II alpha subunit): Autosomal dominant polycystic kidney disease (ORPHA:730, occasional)
- GPSM2 (G protein signaling modulator 2): Chudley-McCullough syndrome (OMIM:604213, 8/9); Chudley-McCullough syndrome (ORPHA:314597, frequent)
- GTF3C3 (general transcription factor IIIC subunit 3): neurodevelopmental disorder with dysmorphic facies, brain anomalies, and seizures (OMIM:621201, 2/2)
- HRAS (HRas proto-oncogene, GTPase): Phakomatosis pigmentokeratotica (ORPHA:2874, very rare)
- IFT140 (intraflagellar transport 140): Autosomal dominant polycystic kidney disease (ORPHA:730, occasional)
- ITPR1 (inositol 1,4,5-trisphosphate receptor type 1): spinocerebellar ataxia type 29 (OMIM:117360, 1/1)
- KCNC2 (potassium voltage-gated channel subfamily C member 2): developmental and epileptic encephalopathy 103 (OMIM:619913, 1/8)
- KDM2B (lysine demethylase 2B): neurodevelopmental disorder with congenital cardiac defects and variable renal and ocular abnormalities (OMIM:621474, 1/2)
- KRAS (KRas proto-oncogene, GTPase): oculoectodermal syndrome (OMIM:600268, occasional)
- NARS1 (asparaginyl-tRNA synthetase 1): neurodevelopmental disorder with microcephaly, impaired language, and gait abnormalities (OMIM:619091, 1/10)
- NEK1 (NIMA related kinase 1): Orofaciodigital syndrome type 2 (ORPHA:2751, occasional)
- NEK8 (NIMA related kinase 8): Autosomal dominant polycystic kidney disease (ORPHA:730, occasional)
- NOTCH3 (notch receptor 3): lateral meningocele syndrome (OMIM:130720)
- NRAS (NRAS proto-oncogene, GTPase): Neurocutaneous Melanosis (OMIM:249400, occasional)
- NRCAM (neuronal cell adhesion molecule): neurodevelopmental disorder with neuromuscular and skeletal abnormalities (OMIM:619833, 1/9)
- NSD1 (nuclear receptor binding SET domain protein 1): Sotos syndrome (OMIM:117550, 1/1)
- OFD1 (OFD1 centriole and centriolar satellite protein): orofaciodigital syndrome I (OMIM:311200)
- OTUD5 (OTU deubiquitinase 5): multiple congenital anomalies-neurodevelopmental syndrome, X-linked (OMIM:301056, 1/10)
- PDGFRB (platelet derived growth factor receptor beta): acroosteolysis-keloid-like lesions-premature aging syndrome (OMIM:601812, 1/4)
- PI4KA (phosphatidylinositol 4-kinase alpha): hereditary spastic paraplegia 84 (OMIM:619621, 1/2)
- PKD1 (polycystin 1, transient receptor potential channel interacting): Autosomal dominant polycystic kidney disease (ORPHA:730, occasional)
- PKD2 (polycystin 2, transient receptor potential cation channel): Autosomal dominant polycystic kidney disease (ORPHA:730, occasional)
- PLK4 (polo like kinase 4): microcephaly and chorioretinopathy 2 (OMIM:616171, 2/7)
- PPP2R5D (protein phosphatase 2 regulatory subunit B'delta): Houge-Janssens syndrome type 1 (ORPHA:457279, occasional)
- PUS3 (pseudouridine synthase 3): severe growth deficiency-strabismus-extensive dermal melanocytosis-intellectual disability syndrome (OMIM:617051, 2/3); Severe growth deficiency-strabismus-extensive dermal melanocytosis-intellectual disability syndrome (ORPHA:488627, occasional)
- RAB3GAP2 (RAB3 GTPase activating non-catalytic protein subunit 2): Martsolf syndrome 1 (OMIM:212720, 1/2)
- RNU4-2 (RNA, U4 small nuclear 2): neurodevelopmental disorder with hypotonia, brain anomalies, distinctive facies, and absent language (OMIM:620851, 2/45)
- RNU4ATAC (RNA, U4atac small nuclear): microcephalic osteodysplastic primordial dwarfism type I (OMIM:210710, 1/10)
- RNU5B-1 (RNA, U5B small nuclear 1): neurodevelopmental disorder with seizures and joint laxity (OMIM:621302, 1/1)
- RTTN (rotatin): Microcephalic cortical malformations-short stature due to RTTN deficiency (ORPHA:468631, occasional)
- SACS (sacsin molecular chaperone): Autosomal recessive spastic ataxia of Charlevoix-Saguenay (ORPHA:98, frequent)
- SCN1A (sodium voltage-gated channel alpha subunit 1): developmental and epileptic encephalopathy 6B (OMIM:619317, 2/9)
- SCN2A (sodium voltage-gated channel alpha subunit 2): episodic ataxia, type 9 (OMIM:618924, 1/1)
- SH2B1 (SH2B adaptor protein 1): Proximal 16p11.2 microdeletion syndrome (ORPHA:261197, occasional)
- SHANK3 (SH3 and multiple ankyrin repeat domains 3): Phelan-McDermid syndrome (OMIM:606232, 15%)
- SLC30A9 (solute carrier family 30 member 9): psychomotor regression-oculomotor apraxia-movement disorder-nephropathy syndrome (OMIM:617595, 1/1)
- SON (SON DNA and RNA binding protein): ZTTK syndrome (OMIM:617140, 1/7); ZTTK syndrome (ORPHA:500150, occasional)
- STT3A (STT3 oligosaccharyltransferase complex catalytic subunit A): congenital disorder of glycosylation, type Iw, autosomal dominant (OMIM:619714, 1/16)
- UNC13A (unc-13 homolog A): neurodevelopmental disorder with speech delay, movement abnormalities, and seizures (OMIM:621456, 1/10)
- WAC (WW domain containing adaptor with coiled-coil): Facial dysmorphism-developmental delay-behavioral abnormalities syndrome due to WAC point mutation (ORPHA:466950, occasional)
- XPNPEP3 (X-prolyl aminopeptidase 3): nephronophthisis-like nephropathy 1 (OMIM:613159, 1/5)
- ZFX (zinc finger protein X-linked): intellectual developmental disorder, X-linked, syndromic 37 (OMIM:301118, 2/13)
- ZIC2 (Zic family zinc finger 2): holoprosencephaly 5 (OMIM:609637, 1/1)
- ZNFX1 (zinc finger NFX1-type containing 1): immunodeficiency 91 and hyperinflammation (OMIM:619644, 1/4)

Further genes annotated to more specific terms (3):
PUF60, WLS, FOXC2
